Organism: Mus musculus
Source: Enrichr library MGI Mammalian Phenotype Level 4 2024
Set type: genes associated with a phenotype
Resource: http://www.informatics.jax.org/

Genes (26):
Lgals3, Il21r, Spi1, Lrfn2, Plscr1, Gfi1, Lmo2, Ikzf1, Cebpe, Sin3b, Clk1, Ifitm1, Fhit, Mdm2, E2f4, Csf3r, Msi2, Cebpa, Cnn2, Cerk, Hells, Fasl, Pml, Prkdc, Crbn,
Hmgn5

Set: Decreased Granulocyte Number MP:0000334
